# Intracellular Signalling Through Adenosine Receptor A2b and Adenosine

Organism: Rattus norvegicus
Source: SMPDB, Enrichment Map gene sets
Note: members projected from human orthologs

Genes (35):
- Adcy2 (adenylate cyclase 2)
- Adora2b (adenosine A2B receptor)
- Akt1 (AKT serine/threonine kinase 1)
- Arhgef7 (Rho guanine nucleotide exchange factor 7)
- Atf2 (activating transcription factor 2)
- Bad (BCL2-associated agonist of cell death)
- Braf (B-Raf proto-oncogene, serine/threonine kinase)
- Chuk (component of inhibitor of nuclear factor kappa B kinase complex)
- Creb1 (cAMP responsive element binding protein 1)
- Elk1 (ETS transcription factor ELK1)
- Gnb1 (G protein subunit beta 1)
- Gngt1 (G protein subunit gamma transducin 1)
- Hras (HRas proto-oncogene, GTPase)
- Ikbkb (inhibitor of nuclear factor kappa B kinase subunit beta)
- Jun (Jun proto-oncogene, AP-1 transcription factor subunit)
- Map2k2 (mitogen activated protein kinase kinase 2)
- Map2k6 (mitogen-activated protein kinase kinase 6)
- Map2k7 (mitogen activated protein kinase kinase 7)
- Map3k1 (mitogen-activated protein kinase kinase kinase 1)
- Map3k4 (mitogen activated protein kinase kinase kinase 4)
- Mapk1 (mitogen activated protein kinase 1)
- Mapk11 (mitogen-activated protein kinase 11)
- Mapk8 (mitogen-activated protein kinase 8)
- Nfkb1 (nuclear factor kappa B subunit 1)
- Nfkb2 (nuclear factor kappa B subunit 2)
- Nfkbia (NFKB inhibitor alpha)
- Pak1 (p21 (RAC1) activated kinase 1)
- Pard6a (par-6 family cell polarity regulator alpha)
- Pdpk1 (3-phosphoinositide dependent protein kinase-1)
- Prkacb (protein kinase cAMP-activated catalytic subunit beta)
- Prkcz (protein kinase C, zeta)
- Rap1a (RAP1A, member of RAS oncogene family)
- Rapgef2 (Rap guanine nucleotide exchange factor 2)
- Rapgef3 (Rap guanine nucleotide exchange factor 3)
- Rps6ka1 (ribosomal protein S6 kinase A1)

Identifier: SMP0000321
